# Broad nail

Organism: Homo sapiens
Source: DisGeNET, all sources
Class: Finding

Score 0.1 to 0.3 (9):
- FHL1 (four and a half LIM domains 1)
- IHH (Indian hedgehog signaling molecule)
- IKBKG (inhibitor of nuclear factor kappa B kinase regulatory subunit gamma)
- TRAF3IP2 (TRAF3 interacting protein 2)
- IL17RA (interleukin 17 receptor A)
- CLEC7A (C-type lectin domain containing 7A)
- IL17RC (interleukin 17 receptor C)
- IL17F (interleukin 17F)
- IFT43 (intraflagellar transport 43)

UMLS: C1843112
